ARNT (aryl hydrocarbon receptor nuclear translocator)
Homo sapiens, ChEA3 tissue library, breast

Content: genes co-expressed with the factor in samples of this tissue

Co-expressed genes (300):
TBC1D5, SETDB1, LRRC37A16P, GOLPH3L, ZMYND11, CERS2, KLHL12, SNX27, ZC3H11A, SLC44A1, SP1, TRIQK, PPM1A, KDM5B, VPS45, ATP9A, SIN3A, PRKAR1A, TDRKH, SCAF8, POGZ, NCOA3, MED13, HEATR6, HELZ,
APPBP2, STX17, CHURC1, ZNF217, TLK2, ELK4, EPS15, PRUNE1, PI4KB, ARB2A, PDS5B, ARID2, ZFP62, RPS6KB1, ZMYM2, PRKAB2, GTF2IP4, NCOA1, CHD6, USP32, HIPK1, SMIM14, TOP2B, USF3, PIP5K1A,
BICRAL, CDC42SE1, DAZAP2, PPP1R15B, MTMR4, ATG2B, BCAS3, TUBD1, RABGAP1, GPHRB, TRIM37, DENND4C, ZNF687, EPB41L5, CUX1, PTBP3, SH3BP5, DMXL2, AP1G1, DIP2C, IST1, GPD1L, PKP4, CSDE1, STAM2,
SPICE1, SLC7A2, SPOPL, ZNF572, NRCAM, PPM1L, ZBTB26, PPM1D, MRTFB, EIF4B, NUCKS1, ZNF33A, TMED8, STON1, PPP6R3, DHX40, NSD1, PHC3, CHD8, TSPYL1, STYX, GTF2I, INTS2, GNAQ, ATXN7,
MYO5C, EMP2, DTNA, STXBP3, ASH1L, PSMD6, RBAK, LYSMD1, VAPB, FOXA1, SPTSSB, NRAS, GOLGA5, GRHL2, DICER1, PFDN4, NMD3, KMT5B, PRICKLE2, RNF130, ZNF33B, STAG1, DPP8, DDX6, SP3,
ENSA, CBLL1, TRAFD1, ARMC8, TSPYL5, APPL2, ZNF641, CEP15, ZNF25, MINDY1, VTI1B, RNF115, KDM3B, SIKE1, ATXN1L, ZBED6, GFRA1, ANKIB1, RAB22A, ZBTB14, RNF13, R3HDM2, MBNL3, DUSP16, H2BC21,
HENMT1, FAM120AOS, TSPYL4, SEC22B, ATAD2B, BRIP1, H4C15, ERV3-1, SYNJ2BP, ANGEL1, ATMIN, FAM106DP, TRAK2, EXOC6, RPRD2, MOB1A, DDX43, ARPP19, TADA1, ZFP90, NCOA2, TBX2, USP30, CCDC117, DMXL1,
TRPM7, ZNF12, JAK2, ADIPOR1, SLC66A3, ZBTB41, PIAS3, SMARCD2, NET1, DPY19L4, NEBL, ADAR, ENPEP, UBXN2B, SYTL2, RP11-382A20.3, THOC7, TANC2, TOGARAM1, CGGBP1, VEZF1, RP11-146B14.1, YY1AP1, MON2, HACD3,
EAF1, CDYL2, PCDHA11, PRPF3, ATF7, STRBP, BRWD1, VPS8, ARHGAP12, WWOX, MED13L, B3GALNT1, ALDH5A1, PCMTD2, CCDC170, KLF11, RBM12B, BCL9, DSCAM, BCAS2, ISOC1, ZDHHC20, CREB1, DDX42, TMCC1,
MAP3K2, UBE4A, PARD6B, FOCAD, USP3, GAPVD1, ATOSA, EEIG2, RHOU, PHACTR2, DCLRE1B, MBTD1, ZNF117, VPS72, NIPAL2, UGDH, ATXN7L3B, HSDL1, YPEL2, TMEM150C, TET2, GET1, RARS2, ANXA9, HIP1,
ALG10, ACAP2, UBR3, EPB41, ZNF138, ZFP1, SKA2, PRMT6, ADNP, ATP8B2, CDKN1B, LRBA, LMBR1, GID8, AFTPH, DCUN1D1, HMGN1, ATXN1, CIPC, CPNE3, SLC25A24, POLR3C, DYNLL2, SECISBP2, SPIN1,
SUMO3, ALDH6A1, THRB, PLA2G12A, ZNF24, SLC9A2, LATS1, ADAMTS19, OSR2, PER3, SNX4, CEP350, APH1A, PGGT1B, ZNF148, DCAF7, BAG5, SLC24A3, ST8SIA6, NELFCD, EIF4E3, PPP1R3D, ALMS1, UBR5, ZNF510
